Osteoarthritis
Homo sapiens, Harmonizome dataset DISEASES Text-mining Gene-Disease Association Evidence Scores 2025

A progressive, degenerative joint disease, the most common form of arthritis, especially in older persons. The disease is thought to result not from the aging process but from biochemical changes and biomechanical stresses affecting articular cartilage. In the foreign literature it is often called osteoarthrosis deformans. (Experimental Factor Ontology, EFO_0002506)

Set type: disease
Association: gene-disease associations from automated text-mining of biomedical literature
Measurement: association by text-mining

Genes (2291):
ACAN, MMP13, ADAMTS5, IL1B, MMP3, COL2A1, IL6, ADAMTS4, TNF, ADAMTS3, SOX9, COMP, PRG4, RUNX2, TGFB1, PTGS2, TNFSF11, MMP1, IL1A, GDF5, COL10A1, BMP2, BGLAP, CRP, CXCL8,
IL10, MMP9, IGF1, GAPDH, IL17A, TGFB3, AKT1, NGF, THY1, ACP5, TNFRSF11B, TIMP1, CCL2, CTSK, COL1A1, FGF2, IFNG, CTNNB1, INS, ENG, ALB, TRPV1, TLR4, PIK3CD, PIK3CG,
PIK3CB, SP7, TAC1, FN1, IHH, LEP, PIK3CA, CASP3, BMP7, SOST, CD44, NT5E, SPP1, NFKBIA, IL4, ACTB, MTOR, NFKB1, SIRT1, FGF18, COL9A1, BGN, FMOD, ASPN, IL18,
CCK, DCN, JUN, CD4, MMP2, PXDN, PXDNL, PTPRC, PPARG, STAT3, SMAD3, BCL2, ADIPOQ, NFATC1, HMOX1, PTH, HIF1A, DKK1, IL1RN, CD34, SMAD2, FGF7, IBSP, MAPK3, FRZB,
SOX5, ALPL, CASP1, NLRP3, FGF9, CXCL12, FOS, PTHLH, FGF8, CILP, FGF4, FGF5, FGF16, FGF17, FGF6, CCL5, FGF20, FGF22, FGF10, FGF3, ICAM1, VCAM1, ITGB1, TNFAIP6, TP53,
COL9A2, TRAF6, IL2, TLR2, CSF2, SOX6, RETN, BAX, BMP4, COL1A2, COL11A1, MMP8, TIMP2, FGF13, IL13, RETNLB, CD68, TRPV4, EGF, BMP6, BECN1, CCN2, CD8A, PECAM1, ANXA5,
TIMP3, TRPA1, GLB1, CCL3, ACRV1, ELN, PTGES, BDNF, CSF1, MATN3, SP9, EPAS1, NAMPT, MATN1, COL11A2, PTGS1, ITGAM, NFE2L2, CXCL1, CXCL10, LRP5, CHI3L1, ATP4A, ATP12A, KNG1,
WNT5A, SEMA3D, COL9A3, MYD88, HSPG2, OSM, ESR1, LOX, TGFBR1, IL1R1, CTSS, TGFB2, CXCR4, NOS2, WNT3A, PIEZO1, CD9, CDKN2A, COL3A1, FOXO3, SPARC, IL15, MRC1, HGF, MMP14,
TNFRSF1A, PRTN3, PIK3C3, CCR2, HMGB1, CD63, GPX3, GSK3B, CCL4, ALCAM, NGFR, TGFBR2, MAPK8, GPX7, WNT16, GPX2, ACE, PPARGC1A, STAT1, GPX6, GPX5, GPX8, FOXO1, TNMD, GPT,
CREB1, JAK2, HAS2, IKBKB, ADAMTS7, ANKH, SRC, CD86, MMP12, PHEX, CD19, MSTN, MYC, SLC39A8, IL7, ALOX5, SCN9A, PTH1R, SIRT3, LUM, SERPINE1, RELA, DDR2, HDAC4, FGF23,
MMP10, POMC, EIF2AK3, PTGER4, KITLG, CCN4, IL11, CDH11, PLG, MGP, CD81, POSTN, SCN10A, VCAN, CHUK, OPRM1, PTEN, NTRK1, CCL20, ATG5, CHAD, MPO, MMP7, CYCS, FOXP3,
IL33, IL22, CD163, HAPLN1, IL5, KEAP1, DCSTAMP, CASP9, SMAD4, APOE, PPARA, SRY, RHOA, CSF3, CTSB, IDO1, CASP8, TLR3, ASIC3, ATF3, IRAK1, AGT, PRR4, MCAM, VTN,
A2M, PCNA, FGFR3, SOD2, NKX3-2, COL5A1, SIRT6, GPX4, ULK1, CCND1, PIEZO2, ENPP1, GSDMD, PRKACB, AGER, CX3CL1, FOXO4, MMUT, ADAMTS12, VWF, PRKACG, PRKACA, SMAD7, FAAH, WNT1,
NPY, RARRES2, EGFR, ADAM12, ADAMTS14, FABP4, MAP1LC3B, DLX5, NOG, CDKN1A, CXCL9, IL6R, ATG7, NOTCH1, FCGR3B, AWAT2, CD80, CRTAC1, PRELP, CD40, KLF4, GREM1, HSPA5, FCGR3A, ADAMTS9,
DNTT, GJA1, BCL2L1, TSG101, SMAD5, DMP1, NOX4, HDAC9, CYTL1, CALCR, GCG, GDF6, IFNB1, GHRL, F3, SCX, OGN, MEPE, SDC4, ADAMTS2, LIF, LEPR, MYH14, FASLG, THBS1,
CNMD, TIMP4, CCL8, FBN1, MCF2L, CALM3, HSPA4, POU5F1, CX3CR1, IL17F, IFNA1, KDR, ELANE, IGFBP3, UCMA, COL6A1, WNT5B, DKK2, CHI3L2, IGFBP5, HAS1, FGF1, WNT9A, ADAM17, OMD,
SOCS3, PADI4, SOX2, SELE, EMCN, NANOG, CEBPB, ADAMTS1, CCL11, BMP5, DNMT1, ALPG, THBS4, SQSTM1, ALPI, GRN, IDO2, GLI1, DPP4, CSF1R, LMNB1, TLR9, IGF1R, IGF2, CCN6,
CHST11, PLAU, UQCC1, CCR5, TGFA, APP, MAPK14, FNDC5, NOS3, HLA-DRB1, HSP90AA1, LTA, TRAPPC2, LRCH1, ITGAV, ALPP, CD55, LRP6, TLR7, REN, RPS6KB1, CKM, H3-3B, REL, SCARB1,
TACR1, AGO2, CD36, GDF2, XYLT1, F2, LEF1, CXCL2, HNF4A, H3C12, BMP1, TNFRSF11A, CXCL5, WWP2, B2M, DIO2, CXCL13, WNT4, NFATC2, CALML4, CCR7, HSP90AB1, NQO1, SFRP1, TXNIP,
ARG1, CALML3, CALML6, H3C13, CALML5, MKX, RUNX1, H3-5, H3-4, EGR1, DICER1, JAK1, PTK2, MAF, FTO, P2RX3, TNFRSF1B, SEMA3A, FST, EDN1, FGFR1, CDH2, KL, ESR2, OSCAR,
CXCR3, SCARB2, CHADL, NR3C1, CCN1, SDC1, AGBL2, CEMIP, ITGAX, CD28, SMURF2, ATF4, ITGA5, EPYC, TRPM8, PINK1, CKB, MIF, SERPINA1, PCDHGA12, CYBB, TXN, DNAH8, CLU, ADAM10,
CKMT2, CKMT1B, C3, SLC2A4, MEF2C, CXCL11, JAG1, TNFSF13B, CTSG, LTF, MYOD1, VIP, CFD, ANK1, DUS4L, APOA1, FSTL1, XDH, CCRL2, ACVR1, EP300, RSPO2, NTN1, LCN2, SLC2A1,
CYP2C9, HPRT1, TLR1, CCR6, METTL3, SLC26A2, S100A12, WNT10B, HYAL2, MAPK1, ADIPOR1, CILP2, SMAD6, MAP2K1, CEBPA, CD40LG, SDHC, ATF6, SHH, CDH1, IL3, ERN1, DNMT3A, HTRA1, GDNF,
ALOX15, INSR, IL16, CCL7, CARD16, IRF1, GDF7, SNORC, HPX, CXCR2, NES, LIPN, SYK, IRS1, HDAC1, LGALS3, DUSP1, CAV1, AIF1, ANPEP, NCAM1, HYAL1, PPIG, CCR1, IL7R,
PDYN, EFEMP1, AIM2, RELB, MAP1A, EZH2, MDM2, CTSD, SOD1, IL17RA, GNL3, HMGCR, TFRC, ANGPT1, CYP3A4, LAPTM4A, HP, MMP16, ITLN1, AXIN1, CDC42, UCP1, SELP, FGF21, KIT,
THBS2, TNFAIP3, SH3BP2, ITGA10, PPARD, CHRD, IL9, STAT6, SREBF1, RWDD2B, GPR22, DNMT3B, WIF1, CAMP, ENO1, LY96, AXIN2, CREM, PADI2, SELL, SCN11A, FBXO32, CLSTN2, SLC40A1, DDIT3,
TTR, CHIT1, FBN2, PTN, HBEGF, CD274, PLA2G2A, PKM, COL12A1, HMMR, VCL, EIF2AK2, MAOB, CCN3, DROSHA, LPL, POTEF, BMP3, COL27A1, NLRP1, HDAC2, OLR1, PDGFRB, EPO, ANXA1,
FOLR2, IRF3, PARP1, KDM6B, BMPR1A, XBP1, CYP2D6, TH, IL37, GIT1, CCL21, APLN, SUPT3H, PDPN, COL6A3, ITGA2, ITGB2, CGAS, MAOA, P4HA2, DKK3, SPHK1, YAP1, CNR1, HDAC3,
PANX3, CCL17, STC1, FURIN, BMPR1B, MAPK13, GSR, FCGR1A, P4HA1, ITGA1, MAP3K7, IL1R2, MAPK11, CXCL6, DOT1L, CYP19A1, SIRT2, COLGALT2, ITGB3, TUG1, SOCS1, PDGFRA, ADAMTS8, NFAT5, C4A,
NLRC4, BMPR2, COMT, LDLR, COG5, TRPV2, ATG12, CCL19, SOX4, ERVW-1, CHST3, MAP2K3, HAS3, TLR5, COL18A1, S100A9, HGD, PLOD2, ALDH1A2, ADIPOR2, APOB, TFAM, MMP28, SFRP4, MAPK12,
ATP6V0D2, IL32, CD79A, AHR, ELF3, CISH, CCN5, SP1, PTX3, ATM, OSTF1, DKK4, C5AR1, STAT5B, BNIP3, GDF11, CCL22, HSPB3, ERV3-1, GPR55, NKRF, SNCA, CD47, PLA2G4A, COL5A2,
ADAMTS16, SMURF1, SST, TGM2, CRH, LRP1, FLT1, CLEC3A, CMKLR1, ERBB2, RIPK1, TNFRSF10A, JAK3, SPAM1, CDH5, PTGER3, ROCK1, ACHE, ERVFRD-1, UFSP2, PTCH1, KAT2B, ADAMTS15, SAA1, IL38,
ADAMTS6, GATA4, MAP3K5, STAT5A, CTLA4, MTF1, IRAK4, CHIA, ITK, MGLL, HFE, CXCR5, NELL1, ACSL4, PF4, S100A4, PRKCA, HDAC6, SFRP2, IKBKG, IL1RAP, MMP24, ADRB2, SAA2, GPT2,
PRL, C1S, NR4A1, COL14A1, TMC6, TGFBI, TBX21, MCL1, MMP15, LTBP3, GDF15, TRPV3, FOSL1, TWIST1, XIAP, CLCN7, ADORA3, PYCARD, IGFBP2, PNOC, RUNX3, EXT1, SMAD9, GFAP, DDR1,
LTBP2, ADAMTS17, CCR3, CXCR1, IL34, LYVE1, GLP1R, GADD45B, MAP1S, PRRX1, PAEP, PER2, CXCL3, BCAN, PNLIP, ENPP2, GDF10, SERPINH1, PYY, IGFBP7, MSX2, WNT7B, NFE2, ACE2, MYOG,
CCL18, BIRC5, TERT, GC, ATP7A, SNAI1, P2RX7, NOD2, TBL1X, PTPN22, CCL13, NTF3, CANX, CD38, IGFBP6, PCSK5, SIRT7, CDK4, NUCB2, TBP, CERT1, CLK2, ARRB2, ADAMTS10, AHSG,
TRAF1, SERPINA12, MXRA5, PTGER1, WNT11, CTSL, TREM1, IRF5, TNFSF10, MAP1LC3A, MAP1B, ITGAL, ATP9B, TYROBP, PLAT, ETS1, EFNB2, CXCL16, CST3, EFEMP2, CD69, RPL13A, GZMB, ADORA2A, MLKL,
ILK, CNR2, IL36R, SHBG, ADAMTS20, FOSL2, FAS, TAF8, CDK2, CBFB, IL36RN, ELAVL1, TLR8, BCL2L11, SERPINF1, PLAUR, VEGFC, TJP1, NTRK2, TEK, ANXA2, SGTB, BACE1, SPI1, CALCRL,
MAPK9, ENTPD1, FGFR2, MAPT, AGBL3, PAPSS2, GGCX, ADAM15, NOX1, CDK6, CD27, XYLT2, ANGPTL4, UCHL1, PITX1, NPPC, PTPN11, FUT4, FPR2, IL23R, DGCR8, NAAA, CTRB1, CHSY1, TCF4,
CTRB2, CA2, KAT2A, TFEB, MME, ABCA1, CYP27A1, CYP27B1, FFAR4, AMBP, BRD4, RIPK3, SCRG1, PIWIL4, PRF1, ANXA8, TRAF3, ITGA4, MAP2K6, TRPV5, WNT7A, FZD1, LOXL3, TREM2, SOD3,
LMNA, GUSB, P2RX4, FLNA, YWHAZ, FTH1, CRLF1, RAMP1, FADD, CYP1A2, CITED2, TLN1, JUND, MC4R, NFKB2, AGRN, S100B, PGF, GLI2, NR1D1, CTRL, ACTA2, FBLN1, TNFSF12, CHRDL2,
SULF1, PIWIL1, ARRB1, F8, MGAM, NR1I2, KLF2, RPTOR, GABARAPL1, S100A11, NEK7, LOXL2, CDK1, NTF4, COL6A2, MMP17, AKT2, PANX1, PTGES2, BSG, GRK6, TRIM63, DDIT4, VIPR1, IL23A,
C1R, THBS3, OCSTAMP, GSN, FAP, TLN2, LTBP1, PI3, TET1, P2RX2, PRKCD, WNT3, PDGFB, SOX11, PPBP, CD276, INHBA, SEMA4D, EPHB4, IL18R1, MIA, GPNMB, GLT8D1, MMP23B, COL15A1,
ID1, PROM1, NRP1, PXN, PTK2B, IGFBP4, TGFBR3, SATB2, NOTCH2, CD200, FCGR2B, TNXB, OXT, LDHA, CP, PTGDR, GPI, ARNT, PHOSPHO1, ACVR2B, E2F1, PEPD, SI, UBE2G1, IGFBP1,
TYK2, MMP19, CALM1, BCAP29, CLEC3B, GLI3, PAX7, CH25H, HMGA2, F2RL1, MFN2, ST14, AGTR1, CALR, SIK3, MAPKAPK2, STK11, CASR, RPLP0, ATG3, TBK1, AREG, CDH17, LGR4, FUT2,
PGK1, RBPJ, COL4A1, FCGR2A, CYP2C19, SIRT4, ACVR1B, IAPP, CSGALNACT1, YTHDF2, MAP2K4, HAMP, PON1, ADM, YWHAH, TRPV6, NCF1, MAP3K20, EIF2S1, PRKN, DUOX1, NOS1, PLA2G10, ASTN2, GHR,
IL26, H2BC21, PRKG1, CASP7, ITGA6, ALOX5AP, PLCG1, FOXC1, HIF3A, FUT1, NLRP12, HABP2, STAT4, CMA1, SERPINF2, PLIN1, UCP2, FCER1G, PDCD4, PCSK6, RALA, IL6ST, GATA3, GABARAPL2, OCLN,
ACR, UGDH, ZMPSTE24, IL2RA, DUSP12, GAS6, PFKFB3, IFNA2, UFM1, SPHK2, DLL4, AKT3, NOTCH3, FILIP1, SREBF2, CALCA, ATF2, TRPS1, SP3, PNMA3, TLR10, KLHL42, ANGPT2, IRF7, MET,
IL10RA, DYRK1A, TRADD, MATN4, RBP4, HPGD, COL8A1, IRF4, CD83, PTPN1, CRY1, GADD45A, IL4R, LIPE, GYPA, FOSB, SERPINC1, ANG, UFC1, PTGDS, LMNB2, SNAI2, CFLAR, NR4A2, ATG14,
CCNL2, H2AC18, HSPB1, GREM2, IL18RAP, GRK4, ADA, MC3R, CD59, HIPK3, SERPINE2, CD1C, DUSP5, GRK5, GP6, TSPO, S100A8, YY1, CD24, PDCD5, PHLPP1, HSPA8, STUB1, H2AC20, ARG2,
AQP1, CCNB1, DNM1L, MYF5, XPR1, ADCYAP1, SERPING1, MX1, CBS, HLA-B, BCHE, DLX3, IL18BP, PDGFA, NUBP2, PCSK1, ROR2, GSDMA, LBR, IKBKE, DVL1, EPHX2, FZD2, HSP90B1, BDKRB1,
SCIN, MT1E, LTB4R, ATG16L1, ACVR2A, CALCB, ITGA2B, CREBBP, CLOCK, RORA, AGRP, KLK3, MITF, CS, RORC, MEFV, IL24, APAF1, ACVRL1, CD74, CCNA2, ANXA6, GAP43, IFNA17, RIPK2,
TNFSF15, AR, ARTN, WNT10A, IL19, DUOX2, GH1, BDKRB2, SRGN, FDPS, ZEB1, HSPB2, RAC2, GRK2, LCK, MMP25, EXT2, XPO5, METTL14, NOD1, TSLP, TCF7, GRIN2B, GCLC, TLR6,
FOXM1, MFGE8, PLOD1, IRF8, HK2, SGK1, SOCS2, NFKBIZ, RBFOX3, MMP11, F9, SLC6A4, LBP, COL16A1, PPARGC1B, HLA-DRA, C5, PDCD1, ACKR3, ORM1, SMO, FYN, AMY1B, OPTC, TMSB4X,
MERTK, CCL24, ACKR2, PRDX1, PLXNB1, COL4A2, EPRS1, ORM2, NUPR1, LIN28A, GRB2, ALKBH5, METRN, TRPM3, ADAMTSL2, CYP2E1, SERPINB2, HLA-G, IL31, EGLN1, AMY2A, IFNL1, KLB, NFKBIB, SCD,
FLG2, TIRAP, SCN3A, IRAK3, MYH11, OGA, LPCAT3, UFL1, SENP6, CD164, CNTF, DSPP, METRNL, HMGB2, AVP, PAX1, CFL1, EMP1, PIK3R1, EIF5B, PCOLCE, SESN2, SHOX, ESRRA, CACNA1F,
MB, HTR2A, NR1H4, KERA, HSH2D, PDE4A, IFT88, NAPEPLD, LAMP1, EIF4G2, B3GAT3, GPR18, LOXL1, BCR, SHC1, HEY1, ITGA3, LPAR1, SLC39A14, GZMA, EDNRA, CEBPD, FASN, FLG, ECM1,
FOXO6, GCAT, SIRT5, CCL1, CACNA1B, PCSK7, PIK3C2A, HTR3A, PCSK9, RSPO1, PDK4, ABCB1, DEFB4A, CACNA1H, NPPB, NID2, CDKN3, ADAMDEC1, KCNA3, NID1, CHST13, SERPINA3, PRTG, TCHP, GFRA3,
CYP24A1, CTH, ERRFI1, VDAC1, HSPA1B, GIP, TAB2, AMY2B, APOD, SUMO1, P4HB, SYVN1, TCIRG1, CD82, SDC3, RYK, PGR, TNFRSF10B, KREMEN2, CASP6, KLRK1, HNRNPA2B1, S100A1, LRTOMT, ITIH1,
IL33R, PITRM1, C4B, TMEM37, ERCC1, ANGPTL2, PROC, P2RY2, FPR1, BCL6, HSD11B1, TPH1, ZFP36L1, G6PD, C3AR1, H2AX, SLCO6A1, GAL, GOT2, SLC3A2, THBD, CASP5, ASIC1, KDM1A, TWIST2,
ESRRG, PNPLA2, ASIC2, ADRB3, TCF7L2, IL21R, SDCBP, CLEC11A, NFATC4, BCL2L2, FZD4, ATG4B, VIM, CEMIP2, GPC1, CHID1, LATS1, POLDIP3, WNT6, GH2, VIPR2, TNFRSF6B, EIF4EBP1, SDHB, DMD,
E2F2, FBXO21, PDCD6IP, RICTOR, PLS3, ATG13, MAFB, GNRH1, CA4, PAPPA2, SMOC2, MECP2, YIPF1, H4C6, EREG, MYLK, MAPK7, H6PD, SFRP5, IL17RC, HTR1A, APLNR, ICAM2, NME8, SELENOP,
FAM53A, CALM2, FERMT2, ADAMTS13, HHIP, KDM6A, YTHDF1, HIVEP3, CCL3L1, KRAS, ITIH4, AQP3, WNT8A, XCL1, SIK1, CAMKK2, TYRO3, ARSB, TBX5, ITCH, VEGFB, SLPI, UGT2B7, RAB27A, PTH2R,
SPON1, RAC1, LGALS8, IL36B, HBP1, EDIL3, BBC3, LAP3, IFNA13, FBXW7, ICOS, TBX4, TYR, CHST14, WTAP, RPS6KB2, TET2, SLC39A13, GCFC2, GPR32, PENK, TNFRSF21, HDAC5, SLIT3, LGALS1,
IFIH1, LGR5, CHPF, KLRB1, BTK, BTRC, SLC7A11, VEGFD, MAPK6, FAM20B, CTHRC1, CRYZ, FOXF1, CDKN1B, FOLR1, TRPC1, TRPC5, TXNRD1, COL6A5, ABCG2, TRPM7, FLT4, LAMP2, INPP5D, SOX8,
NFIL3, USP7, PSMA7, MFAP5, EPHA3, PRDM16, CFH, COL22A1, NLRP6, SLC5A2, CXCL14, MAP2K7, HRH2, CACNA1A, WNT2, LYN, DNPEP, CFL2, SERPINA4, PTGES3, SULF2, PTBP1, RB1CC1, TENT5A, FBL,
CXCR6, FSTL3, SDHA, AKR1B1, CSPG4, GPER1, IL17D, GSTM1, SEMA3C, CADM1, TFDP1, PSEN1, WNT2B, SECISBP2, IFNA4, CAMK4, HSPA1A, STAB2, AXL, FZD3, FZD6, HLA-C, MDK, SLC2A3, FZD9,
EN1, MPST, BMI1, SLC2A2, NPPA, ISG15, IL25, IFNA21, PF4V1, IFNA5, CYP1A1, SMPD3, LTA4H, SDC2, IFNA6, GNAQ, IFNA8, NPY2R, IL17B, RSAD2, IFNA16, BATF, CDKN2B, CYP2C8, FIS1,
PDIA3, CD2, KRTAP1-1, TNFRSF25, FUS, UFSP1, CFB, NCOA3, MFN1, HOXD13, COMMD3-BMI1, DNASE1, FOLR3, IFNA7, EGR2, HNRNPC, ADAM9, RECK, BIRC2, ALK, SLC35A2, MBP, LGALS9, ENPP3, BECN2,
CYP2B6, KLF10, HSD11B2, IFNA14, GSDMC, CD248, CLEC7A, CD1D, CSH2, FFAR2, HOXD9, PPP1R3A, IFNA10, CPT1A, MBL2, CTSC, ALKBH1, ADAMTS18, RHEB, PRDX2, GATA1, ZC3H12A, DIABLO, F2R, EEF1A1,
LRP2, ITPR1, LVRN, TXN2, LGR6, TMEM176B, GCLM, VCP, TAB1, C1QA, CLDN11, GRIP1, HBB, GLS, S100A6, BRCA1, HOXA2, CYBA, BUB1B, TPI1, ROCK2, FAM20C, IRS2, LIFR, KAT5,
PRKCG, FKBP5, EFNB1, RB1, KCNMA1, HOXD10, RAF1, HEXD, CHST12, YBX1, C1QC, CCL25, SLC25A29, SLIT1, ABL1, RXRA, OSTM1, ADAM8, NR4A3, F7, TSC22D3, DUSP19, CSH1, DRD2, AQP9,
FTL, FBLN2, DVL2, AQP7, VKORC1, KREMEN1, TYRP1, CRY2, CYLD, IZUMO1R, FOXA2, WWP1, PRDX3, SLC39A1, ILF3, MYOCD, G6PC2, CAMK2G, IL17C, MAP3K8, ZAP70, SLC20A1, CORT, AGTR2, E2F3,
GZMK, COL24A1, HYAL4, GSDME, NR1H3, ESM1, STAT2, CFP, SIGMAR1, TRIM21, ETS2, SLC16A3, ADAM28, VASP, KLF5, C1QB, TG, CD151, CRHR1, HDAC11, BRAF, RSPO3, EMC10, CD5, H4C7,
ACKR4, SLC34A3, IRAK2, MYF6, MSX1, NR0B2, ELAVL3, HS6ST2, EPHA2, LRRC15, SIRPA, CLIC5, DEPTOR, NELFCD, SAA4, CTCF, GABARAP, SP6, SOX3, CCNA1, S100A10, ERAP1, RARG, AOC3, NPAS2,
CD33, CDK9, TSC2, SLC11A2, RABIF, PMAIP1, AZU1, RHOB, TOMM20, IL2RB, HOXC8, SHOX2, CHRDL1, PTBP2, FBLN5, NFATC3, CLEC4E, PRSS3, NEFL, CD209, ALDH7A1, AGFG1, YTHDC1, SLC2A9, ADGRG6,
PPIA, P2RY12, EFNA2, HRH1, DDRGK1, FGFR4, CLDN1, HLA-DQA2, RHO, PTGFR, PLEC, HS2ST1, TNFRSF12A, ACOX1, CARTPT, TOB1, FOXD1, RBM8A, G6PC3, IFNAR1, SRSF1, CDK5, EIF4E, MIER1, HSPD1,
OPRD1, C1QTNF3, CLIC6, BMPER, PLEK, CEACAM8, PDGFC, RARA, HCRT, LBH, HRH4, TAGLN, CD1B, TNRC6A, MAVS, ZFP36, MRTFA, CCR10, KCNS1, CIRBP, TET3, EPHB2, CCND2, BCL3, EGLN3,
ITPR3, SPRY2, ITGA11, ABI3BP, CRTAP, THRA, HNRNPL, LIMK1, CREB3L1, FZD5, TNKS, UCN, PRKCZ, ABCG1, SLC2A10, GLIS3, RGS1, FZD7, PTPN2, KLKB1, ZBTB16, DUSP2, PPP3R1, PLEKHO1, SPRY1,
GRB10, CCL27, TRAF2, HNF1B, MYH2, ITGB8, SIK2, DEFB103A, S1PR2, VSIG4, RPS6, CEL, PLXNA1, SERPIND1, KCNH2, CASP4, ACOD1, TP53BP1, FFAR1, MTR, SERPINA6, SIGIRR, HOXD11, AVIL, NTSR1,
PRKAA1, GNLY, SHROOM1, GSTA4, CBX4, MATN2, PRDX6, NAIP, WDR5, CYP2C18, CR2, JAG2, RIC8A, ADAMTS19, SRR, PER3, CHST15, ARSJ, CD1A, HTR1B, S1PR1, ID3, HNF1A, PRKAR2B, LAIR2,
PTGIS, F10, B4GALT7, PRDM1, FAM169A, TNIP1, PROCR, HBA2, HLA-A, RAPGEF3, PDCD1LG2, KLF9, TNN, TERF1, IDUA, IL36A, CLDN7, FAT1, PIR, LAIR1, CCL26, SLC34A1, PI16, NRF1, EDNRB,
SORT1, IFNGR1, LRP3, ZEB2, MYB, NFIA, ZNF345, CIITA, HOXA10, INHBB, VPS4A, CA1, MYH9, BTNL2, CD300C, TGFB1I1, STAB1, PLEKHM1, CASP2, YTHDF3, DUSP6, FGA, CREB5, TRPC6, HTT,
TNFAIP2, UGT1A6, ATPSCKMT, CPA3, KLF6, ATOH8, MUC1, PDK1, EPCAM, GCH1, CCL23, CYP2R1, P3H2, TCF3, PPP3R2, KLF15, IL12RB1, FOXC2, IL21, ALDH18A1, ANGPTL1, CUL3, KLF3, SCN8A, HAVCR2,
KRT19, HRAS, RPS6KA1, LAMA4, HDGF, SOX15, CD93, IFITM5, BIRC3, IL22RA1, P2RY6, P2RX1, HDAC7, BHLHE40, CCR9, IL2RG, GJC1, IL3RA, MRC2, ADAR, CFTR, NUCLEOLIN, KDM2A, BNIP3L, LAG3,
CD109, MTHFR, SLC30A1, ITGB5, GHRH, MYH6, S1PR3, KDM4B, GALNS, KRT18, CYP7B1, NEDD4, AKNA, CTSV, DR1, HLX, FLT3LG, SLC12A5, ENTPD3, HDAC8, PDGFD, LTBR, CA12, SHPK, NDST1,
TPSAB1, PRDX5, CNN1, FLOT1, GNAS, ACTG1, DHX9, IL13RA1, DNER, PLD2, SLCO2A1, PSMD5, GNA12, MAP4K4, UGT1A4, THPO, SAG, FOXP2, TNFRSF14, DLK1, LRPAP1, HTRA2, MRGPRD, MST1, TNFSF14,
CCDC91, SIGLEC1, HEY2, LMX1B, EPHA1, PHGDH, CLEC10A, DLL1, DHFR, PLCG2, GP2, PRKG2, FZD8, GSK3A, PDLIM7, CSK, EZR, DES, PUM1, GFPT2, P3H1, TFAP2A, ANGPTL7, STAG1, FLT3,
PARK7, NOTUM, BCL2A1, BCL2L13, AEBP1, APCS, CD70, NLRX1, SELENOS, HLA-DQA1, CD84, SCN1A, CD5L, GPBAR1, IL10RB, CD3E, AKT1S1, SLC44A2, LTB4R2, AMH, MCU, VIT, TAB3, MT2A, NCF2,
UGT1A7, LRRC8A, PLEK2, SKP2, CD3D, HPGDS, PHF23, CD200R1, GLS2, CSN2, TMPRSS2, PPIB, DBH, IL27RA, P2RY14, CD1E, SRF, CREB3L2, CPA4, BPI, HMOX2, GHSR, CTSZ, PBXIP1, RAG2,
ADAM19, PREP, NRTN, PFKM, IRX3, ATG2B, COL13A1, HES1, IGF2BP1, GALNT3, IFT80, SPARCL1, UGT1A10, CAPN2, HOXA13, TRAF5, GAD2, KCNE1, UBE2K, CRTC2, NRP2, GPKOW, MGME1, SPOCK2, GOLPH3,
RPS9, GFPT1, SOX12, LY6E, LGALS4, IFI44L, CRYAB, ACTA1, LTB, CSGALNACT2, MUC5AC, ABCC6, DEFB1, PTGER2, RAB11A, MC1R
